# SLC transporter disorders

Organism: Homo sapiens
Source: Harmonizome dataset Reactome Pathways 2024
Set type: pathway
Association: protein-pathway associations from curated pathways
Measurement: association by literature curation

Genes (99):
- AAAS (aladin WD repeat nucleoporin)
- AVP (arginine vasopressin)
- AVPR1A (arginine vasopressin receptor 1A)
- AVPR1B (arginine vasopressin receptor 1B)
- AVPR2 (arginine vasopressin receptor 2)
- BSG (basigin (Ok blood group))
- CP (ceruloplasmin)
- GCK (glucokinase)
- GCKR (glucokinase regulator)
- HEPH (hephaestin)
- HK1 (hexokinase 1)
- NDC1 (NDC1 transmembrane nucleoporin)
- NUP107 (nucleoporin 107)
- NUP133 (nucleoporin 133)
- NUP153 (nucleoporin 153)
- NUP155 (nucleoporin 155)
- NUP160 (nucleoporin 160)
- NUP188 (nucleoporin 188)
- NUP205 (nucleoporin 205)
- NUP210 (nucleoporin 210)
- NUP214 (nucleoporin 214)
- NUP35 (nucleoporin 35)
- NUP37 (nucleoporin 37)
- NUP42 (nucleoporin 42)
- NUP43 (nucleoporin 43)
- NUP50 (nucleoporin 50)
- NUP54 (nucleoporin 54)
- NUP58 (nucleoporin 58)
- NUP62 (nucleoporin 62)
- NUP85 (nucleoporin 85)
- NUP88 (nucleoporin 88)
- NUP93 (nucleoporin 93)
- NUP98 (nucleoporin 98 and 96 precursor)
- POM121 (POM121 transmembrane nucleoporin)
- POM121C (POM121 transmembrane nucleoporin C)
- RAE1 (ribonucleic acid export 1)
- RANBP2 (RAN binding protein 2)
- RHAG (Rh associated glycoprotein)
- SEC13 (SEC13 homolog, nuclear pore and COPII component)
- SEH1L (SEH1 like nucleoporin)
- SLC11A2 (solute carrier family 11 member 2)
- SLC12A1 (solute carrier family 12 member 1)
- SLC12A3 (solute carrier family 12 member 3)
- SLC12A6 (solute carrier family 12 member 6)
- SLC16A1 (solute carrier family 16 member 1)
- SLC17A5 (solute carrier family 17 member 5)
- SLC17A8 (solute carrier family 17 member 8)
- SLC1A1 (solute carrier family 1 member 1)
- SLC1A3 (solute carrier family 1 member 3)
- SLC20A2 (solute carrier family 20 member 2)
- SLC22A12 (solute carrier family 22 member 12)
- SLC22A5 (solute carrier family 22 member 5)
- SLC24A1 (solute carrier family 24 member 1)
- SLC24A4 (solute carrier family 24 member 4)
- SLC24A5 (solute carrier family 24 member 5)
- SLC26A2 (solute carrier family 26 member 2)
- SLC26A3 (solute carrier family 26 member 3)
- SLC26A4 (solute carrier family 26 member 4)
- SLC27A4 (solute carrier family 27 member 4)
- SLC29A3 (solute carrier family 29 member 3)
- SLC2A1 (solute carrier family 2 member 1)
- SLC2A10 (solute carrier family 2 member 10)
- SLC2A2 (solute carrier family 2 member 2)
- SLC2A9 (solute carrier family 2 member 9)
- SLC33A1 (solute carrier family 33 member 1)
- SLC34A1 (solute carrier family 34 member 1)
- SLC34A2 (solute carrier family 34 member 2)
- SLC34A3 (solute carrier family 34 member 3)
- SLC35A1 (solute carrier family 35 member A1)
- SLC35A2 (solute carrier family 35 member A2)
- SLC35A3 (solute carrier family 35 member A3)
- SLC35C1 (solute carrier family 35 member C1)
- SLC36A2 (solute carrier family 36 member 2)
- SLC39A4 (solute carrier family 39 member 4)
- SLC3A1 (solute carrier family 3 member 1)
- SLC3A2 (solute carrier family 3 member 2)
- SLC40A1 (solute carrier family 40 member 1)
- SLC4A1 (solute carrier family 4 member 1 (Diego blood group))
- SLC4A4 (solute carrier family 4 member 4)
- SLC5A1 (solute carrier family 5 member 1)
- SLC5A2 (solute carrier family 5 member 2)
- SLC5A5 (solute carrier family 5 member 5)
- SLC5A7 (solute carrier family 5 member 7)
- SLC67A1 (solute carrier family 67 member 1)
- SLC6A14 (solute carrier family 6 member 14)
- SLC6A18 (solute carrier family 6 member 18)
- SLC6A19 (solute carrier family 6 member 19)
- SLC6A2 (solute carrier family 6 member 2)
- SLC6A20 (solute carrier family 6 member 20)
- SLC6A3 (solute carrier family 6 member 3)
- SLC6A5 (solute carrier family 6 member 5)
- SLC7A7 (solute carrier family 7 member 7)
- SLC7A9 (solute carrier family 7 member 9)
- SLC9A6 (solute carrier family 9 member A6)
- SLC9A9 (solute carrier family 9 member A9)
- SLCO1B1 (solute carrier organic anion transporter family member 1B1)
- SLCO1B3 (solute carrier organic anion transporter family member 1B3)
- SLCO2A1 (solute carrier organic anion transporter family member 2A1)
- TPR (translocated promoter region, nuclear basket protein)

Link: https://reactome.org/PathwayBrowser/#/R-HSA-5619102
